microRNA set: GO0033574 response to testosterone stimulus
Species: Mus musculus
Database: miEAA, miRWalk GO mature

microRNAs (2):
mmu-miR-503-5p, mmu-miR-758-3p
